OLMALINC (Homo sapiens): relations recorded in curated interaction databases

OLMALINC interacts with HNRNPH1 (BioGRID) [PMID 26760575].